# GLUT-1 Deficiency Syndrome

Organism: Rattus norvegicus
Source: SMPDB, Enrichment Map gene sets
Note: members projected from human orthologs

Genes (9):
Cant1 Nme2 Ugp2 Galt Cmpk1 Slc2a1 G6pc1 B4galt1 Lalba

Identifier: SMP0000580
